JMJD6 (jumonji domain containing 6, arginine demethylase and lysine hydroxylase) (part 2 of 5)
Homo sapiens, GTRD 20.06

Method: at least one ChIP-seq meta-cluster of the factor in the promoter, -1000 to +100 bp from the transcription start site

Bound genes, continued:
CRYZL2P, CRYZL2P-SEC16B, CS, CSAD, CSAG1, CSAG4, CSDE1, CSE1L, CSE1L-DT, CSF1, CSGALNACT2, CSGALNACT2-DT, CSHL1, CSK, CSKMT, CSMD3, CSNK1A1, CSNK1D, CSNK1E, CSNK1G1, CSNK1G2, CSNK1G3, CSNK2A1, CSNK2B, CSPG4,
CSPG5, CSPP1, CSRNP1, CSRNP2, CSRP1, CSRP1-AS1, CSRP2, CST9, CSTB, CSTF1, CSTF2, CSTF2T, CSTF3, CSTF3-DT, CT62, CT66, CT75, CTBP1, CTBP1-DT, CTBP2, CTBS, CTC1, CTCF, CTDNEP1, CTDP1,
CTDP1-DT, CTDSP1, CTDSP2, CTDSPL, CTDSPL2, CTH, CTIF, CTNNA1, CTNNA1-AS1, CTNNAL1, CTNNB1, CTNNBIP1, CTNNBL1, CTNND2, CTNS, CTPS1, CTPS2, CTR9, CTSA, CTSB, CTSC, CTSD, CTSH, CTSL, CTSV,
CTTN, CTTNBP2, CTTNBP2NL, CTU1, CTU2, CU104787.1, CUEDC1, CUEDC2, CUL1, CUL2, CUL3, CUL4A, CUL4B, CUL5, CUL7, CUL9, CUTA, CUTALP, CUTC, CUX1, CUX2, CWC15, CWC22, CWC25, CWC27,
CWF19L1, CX3CL1, CXADR, CXCL12, CXCL14, CXCL16, CXCL2, CXCL3, CXorf38, CXorf58, CXXC4, CXXC5, CXXC5-AS1, CYB561, CYB561A3, CYB561D1, CYB561D2, CYB5A, CYB5B, CYB5D1, CYB5D2, CYB5R3, CYB5R5, CYBC1, CYBRD1,
CYC1, CYCS, CYFIP1, CYFIP2, CYGB, CYLD, CYP1B1, CYP1B1-AS1, CYP20A1, CYP26A1, CYP26B1, CYP2E1, CYP2R1, CYP2U1, CYP39A1, CYP46A1, CYP4V2, CYP51A1, CYP51A1-AS1, CYREN, CYRIB, CYS1, CYSRT1, CYSTM1, CYTH1,
CYTH2, CYTH3, CZIB, CZIB-DT, D2HGDH, DAAM1, DAB1, DAB2, DAB2IP, DACT1, DACT3-AS1, DAD1, DAG1, DAGLA, DAGLB, DALRD3, DANCR, DAND5, DAP, DAP-DT, DAP3, DAPK1, DAPK2, DAPK3, DAPL1,
DARS1, DARS1-AS1, DARS2, DAXX, DAZAP1, DAZAP2, DBF4, DBF4B, DBI, DBIL5P, DBN1, DBNDD1, DBNDD2, DBNL, DBP, DBR1, DBX2, DCAF1, DCAF11, DCAF12, DCAF13, DCAF15, DCAF17, DCAF4, DCAF5,
DCAF6, DCAF7, DCAF8, DCAKD, DCBLD1, DCBLD2, DCC, DCDC1, DCDC2, DCHS2, DCK, DCLK2, DCLRE1A, DCLRE1B, DCLRE1C, DCN, DCP1A, DCP1B, DCP2, DCPH1, DCPS, DCTD, DCTN1, DCTN2, DCTN3,
DCTN4, DCTN5, DCTN6, DCTN6-DT, DCTPP1, DCUN1D1, DCUN1D2, DCUN1D3, DCUN1D4, DCUN1D5, DCXR, DCXR-DT, DDAH2, DDB1, DDB2, DDHD1, DDHD1-DT, DDHD2, DDI2, DDIAS, DDIT3, DDIT4, DDN-AS1, DDOST, DDR1,
DDRGK1, DDX1, DDX11L10, DDX11L17, DDX11L5, DDX17, DDX18, DDX19A, DDX19A-DT, DDX19B, DDX20, DDX21, DDX23, DDX24, DDX25, DDX27, DDX28, DDX31, DDX39A, DDX39B, DDX39B-AS1, DDX3X, DDX41, DDX42, DDX46,
DDX47, DDX49, DDX5, DDX50, DDX51, DDX52, DDX54, DDX55, DDX56, DDX59, DDX59-AS1, DDX6, DEAF1, DECR1, DECR2, DEDD, DEDD2, DEF8, DEGS1, DEK, DELE1, DEMA1, DENND11, DENND1A, DENND1B,
DENND2A, DENND2B, DENND2C, DENND3, DENND3-AS1, DENND4A, DENND4B, DENND4C, DENND5A, DENND5B, DENND5B-AS1, DENND6A, DENND6A-DT, DENND6B, DENR, DEPDC1B, DEPDC4, DEPDC5, DERA, DERL1, DERL2, DERL3, DESI1, DESI2, DET1,
DEXI, DFFA, DFFB, DGAT1, DGAT2, DGAT2-DT, DGCR6L, DGCR8, DGKA, DGKD, DGKE, DGKG, DGKH, DGKI, DGKZ, DGLUCY, DGUOK, DHCR24, DHCR7, DHCR7-DT, DHDDS, DHDH, DHFR, DHFR2, DHH-AS1,
DHODH, DHPS, DHRS1, DHRS11, DHRS12, DHRS13, DHRS3, DHRS4, DHRS4-AS1, DHRS4L1, DHRS7, DHTKD1, DHX15, DHX16, DHX29, DHX30, DHX32, DHX33, DHX34, DHX35, DHX36, DHX38, DHX57, DHX58, DHX8,
DHX9, DIABLO, DIAPH1, DIAPH1-AS1, DIAPH3, DICER1, DICER1-AS1, DIDO1, DIMT1, DIP2A, DIP2B, DIP2C, DIPK1B, DIPK2A, DIRAS2, DIRC3, DIS3, DIS3L, DIS3L-AS1, DIS3L2, DISC1, DISP3, DIXDC1, DKC1, DKFZP434A062,
DKK3, DKKL1, DLAT, DLC1, DLD, DLEU2, DLG1, DLG1-AS1, DLG2, DLG3, DLG4, DLGAP2, DLGAP4, DLGAP5, DLK2, DLL1, DLL3, DLL4, DLST, DLX1, DLX2-DT, DLX3, DLX4, DMAC2, DMAC2L,
DMAP1, DMGDH, DMKN, DMRT2, DMRTA2, DMTF1, DMTF1-AS1, DMWD, DMXL1, DMXL2, DNA2, DNAAF1, DNAAF10, DNAAF11, DNAAF19, DNAAF3, DNAAF4, DNAAF4-CCPG1, DNAAF5, DNAAF8, DNAAF9, DNAH11, DNAH12, DNAH14, DNAH17,
DNAH2, DNAH6, DNAH7, DNAH9, DNAI1, DNAI3, DNAI4, DNAI7, DNAJA1, DNAJA2, DNAJA2-DT, DNAJA3, DNAJB1, DNAJB11, DNAJB12, DNAJB13, DNAJB14, DNAJB2, DNAJB4, DNAJB5, DNAJB5-DT, DNAJB6, DNAJB9, DNAJC1, DNAJC10,
DNAJC11, DNAJC13, DNAJC14, DNAJC16, DNAJC17, DNAJC18, DNAJC19, DNAJC2, DNAJC21, DNAJC22, DNAJC24, DNAJC25, DNAJC25-GNG10, DNAJC27, DNAJC27-AS1, DNAJC28, DNAJC3, DNAJC3-DT, DNAJC30, DNAJC4, DNAJC5, DNAJC6, DNAJC7, DNAJC8, DNAJC9-AS1,
DNAL1, DNAL4, DNALI1, DNER, DNLZ, DNM1, DNM1L, DNM2, DNM3, DNMT1, DNMT3A, DNMT3B, DNPEP, DNPEP-AS1, DNPH1, DNTTIP1, DNTTIP2, DOC2A, DOCK1, DOCK10, DOCK3, DOCK4, DOCK6, DOCK7, DOCK7-DT,
DOCK9, DOHH, DOK1, DOK6, DOK7, DOLK, DOLPP1, DONSON, DOP1A, DOP1B, DOT1L, DPAGT1, DPCD, DPEP1, DPF3, DPH1, DPH2, DPH3, DPH5, DPH5-DT, DPH6, DPH6-DT, DPH7, DPM1, DPM2,
DPP3, DPP4, DPP7, DPP8, DPP9, DPY19L1, DPY19L2P1, DPY19L2P2, DPY19L2P3, DPY19L3, DPY19L3-DT, DPY19L4, DPYSL2, DPYSL3, DPYSL5, DR1, DRAM1, DRAM2, DRAP1, DRAXIN, DRC10, DRC2, DRC3, DRC4, DRC5,
DRC8, DRC9, DRD1, DRD4, DRG1, DRG2, DROSHA, DSCAML1, DSCC1, DSCR4, DSCR8, DSCR9, DSE, DSEL-AS1, DSN1, DSP-AS1, DST, DSTN, DSTYK, DTD1, DTD2, DTL, DTNA, DTNB, DTNBP1,
DTWD1, DTWD2, DTX3L, DTX4, DTYMK, DUBR, DUS1L, DUS2, DUS3L, DUS4L, DUSP1, DUSP10, DUSP11, DUSP12, DUSP13B, DUSP14, DUSP15, DUSP16, DUSP18, DUSP19, DUSP2, DUSP22, DUSP23, DUSP28, DUSP3,
DUSP4, DUSP5, DUSP6, DUSP7, DUT, DUT-AS1, DVL1, DVL2, DVL3, DXO, DYM, DYNC1I2, DYNC1LI1, DYNC1LI2, DYNC1LI2-DT, DYNC2H1, DYNC2I1, DYNC2I2, DYNC2LI1, DYNLL1, DYNLL2-DT, DYNLRB1, DYNLT2, DYNLT2B, DYNLT3,
DYNLT4, DYRK1A, DYRK1B, DYRK2, DYRK3, DYRK3-AS1, DYRK4, DYSF, DZANK1, DZIP1, DZIP1L, E2F3, E2F4, E2F5, E2F6, E2F7, E2F8, E4F1, EAF1, EAPP, EARS2, EBAG9, EBF1, EBF2, EBF4,
EBLN3P, EBNA1BP2, EBPL, ECD, ECE1, ECE2, ECEL1, ECH1, ECHDC1, ECHDC2, ECHS1, ECI1, ECI2, ECI2-DT, ECPAS, ECSIT, ECT2, EDARADD, EDC4, EDEM1, EDEM3, EDF1, EDN1, EDRF1, EDRF1-DT,
EEA1, EED, EEF1A1, EEF1A1P23, EEF1A1P45, EEF1AKMT2, EEF1AKMT3, EEF1B2, EEF1D, EEF1E1, EEF1G, EEF2, EEF2K, EEFSEC, EEIG1, EEIG2, EEPD1, EFCAB11, EFCAB12, EFCAB14, EFCAB5, EFCAB6, EFCAB6-DT, EFCAB7, EFCC1,
EFEMP1, EFEMP2, EFHB, EFHC1, EFHD1, EFHD2, EFL1, EFNA1, EFNA2, EFNA3, EFNA4, EFNA4-EFNA3, EFNA5, EFNB1, EFNB2, EFNB3, EFR3A, EFR3B, EFS, EFTUD2, EGF, EGFL7, EGFR, EGLN2, EGLN3,
EGR1, EGR2, EGR3, EHBP1, EHBP1-AS1, EHBP1L1, EHD1, EHD2, EHD3, EHD4, EHF, EHHADH, EHMT1, EHMT2, EI24, EID1, EID2, EID2B, EIF1, EIF1AD, EIF1AX, EIF1B, EIF2A, EIF2AK1, EIF2AK2,
EIF2AK3, EIF2AK3-DT, EIF2AK4, EIF2B1, EIF2B2, EIF2B3, EIF2B4, EIF2B5, EIF2D, EIF2S1, EIF2S3, EIF3A, EIF3B, EIF3D, EIF3E, EIF3F, EIF3G, EIF3H, EIF3I, EIF3J, EIF3J-DT, EIF3K, EIF3L, EIF3M, EIF4A1,
EIF4A2, EIF4A3, EIF4E, EIF4E1B, EIF4E2, EIF4E3, EIF4EBP1, EIF4EBP2, EIF4EBP3, EIF4ENIF1, EIF4G1, EIF4G2, EIF4G3, EIF4H, EIF5, EIF5A, EIF5A2, EIF5B, EIF6, EIPR1, ELAC1, ELAC2, ELANE, ELAPOR1, ELAPOR2,
ELAVL1, ELAVL3, ELAVL4, ELF1, ELF2, ELF3, ELFN1-AS1, ELFN2, ELK1, ELK4, ELL, ELL3, ELMO1, ELMO2, ELMO3, ELMOD1, ELMOD2, ELMOD3, ELN, ELOA, ELOA-AS1, ELOB, ELOC, ELOF1, ELOVL1,
ELOVL2, ELOVL2-AS1, ELOVL3, ELOVL5, ELOVL6, ELOVL7, ELP1, ELP2, ELP3, ELP4, ELP5, ELP6, EMBP1, EMC1, EMC1-AS1, EMC10, EMC3, EMC4, EMC6, EMC7, EMC8, EMC9, EMD, EME1, EME2,
EMG1, EMG1-1, EMILIN1, EML1, EML2, EML3, EML4, EML5, EML6, EMP1, EMP2, EMSY, EMSY-DT, EMX1, EMX2, EMX2OS, EN2, EN2-DT, ENAH, ENC1, ENDOD1, ENDOG, ENDOV, ENGASE, ENKD1,
ENKUR, ENO1, ENO1-AS1, ENO2, ENO3, ENOPH1, ENOSF1, ENOX1, ENOX2, ENPP2, ENPP3, ENSA, ENSG00000004866, ENSG00000064489, ENSG00000100101, ENSG00000105793, ENSG00000111671, ENSG00000111780, ENSG00000111850, ENSG00000112541, ENSG00000115239, ENSG00000119812, ENSG00000120341, ENSG00000120709, ENSG00000124224,
ENSG00000124593, ENSG00000133961, ENSG00000137843, ENSG00000139323, ENSG00000140650, ENSG00000141858, ENSG00000141979, ENSG00000142539, ENSG00000144455, ENSG00000144785, ENSG00000145391, ENSG00000145979, ENSG00000148362, ENSG00000149557, ENSG00000151067, ENSG00000151327, ENSG00000152926, ENSG00000154874, ENSG00000156273, ENSG00000158169, ENSG00000158747, ENSG00000159216, ENSG00000159239, ENSG00000159712, ENSG00000162840,
ENSG00000163156, ENSG00000163602, ENSG00000164053, ENSG00000166272, ENSG00000166848, ENSG00000167774, ENSG00000167807, ENSG00000168852, ENSG00000169084, ENSG00000169093, ENSG00000170919, ENSG00000171570, ENSG00000172014, ENSG00000173366, ENSG00000174840, ENSG00000175170, ENSG00000176043, ENSG00000176124, ENSG00000176700, ENSG00000176912, ENSG00000177337, ENSG00000177418, ENSG00000177738, ENSG00000177822, ENSG00000178882,
ENSG00000180071, ENSG00000180385, ENSG00000181135, ENSG00000181222, ENSG00000182621, ENSG00000183308, ENSG00000184220, ENSG00000185168, ENSG00000186184, ENSG00000186301, ENSG00000186369, ENSG00000186448, ENSG00000186493, ENSG00000186854, ENSG00000188002, ENSG00000188185, ENSG00000188223, ENSG00000188280, ENSG00000196096, ENSG00000196295, ENSG00000196301, ENSG00000196605, ENSG00000196741, ENSG00000196826, ENSG00000196951,
ENSG00000197099, ENSG00000197182, ENSG00000197536, ENSG00000197912, ENSG00000197943, ENSG00000198211, ENSG00000198948, ENSG00000200084, ENSG00000202360, ENSG00000203321, ENSG00000203441, ENSG00000203497, ENSG00000203546, ENSG00000203706, ENSG00000203709, ENSG00000203761, ENSG00000203804, ENSG00000204055, ENSG00000204060, ENSG00000204584, ENSG00000204860, ENSG00000205361, ENSG00000205424, ENSG00000205464, ENSG00000205534,
ENSG00000206120, ENSG00000206145, ENSG00000206417, ENSG00000206549, ENSG00000206828, ENSG00000212127, ENSG00000212978, ENSG00000213160, ENSG00000213228, ENSG00000213297, ENSG00000213888, ENSG00000213904, ENSG00000214106, ENSG00000214189, ENSG00000214347, ENSG00000214369, ENSG00000214439, ENSG00000214559, ENSG00000214772, ENSG00000214826, ENSG00000214999, ENSG00000215006, ENSG00000215067, ENSG00000215154, ENSG00000215237,
ENSG00000215440, ENSG00000215447, ENSG00000215464, ENSG00000215790, ENSG00000215838, ENSG00000215878, ENSG00000216519, ENSG00000216775, ENSG00000217372, ENSG00000217801, ENSG00000218586, ENSG00000223398, ENSG00000223458, ENSG00000223473, ENSG00000223475, ENSG00000223478, ENSG00000223503, ENSG00000223508, ENSG00000223546, ENSG00000223635, ENSG00000223653, ENSG00000223725, ENSG00000223734, ENSG00000223745, ENSG00000223768,
ENSG00000223791, ENSG00000223799, ENSG00000223935, ENSG00000224032, ENSG00000224043, ENSG00000224063, ENSG00000224086, ENSG00000224128, ENSG00000224157, ENSG00000224167, ENSG00000224321, ENSG00000224334, ENSG00000224358, ENSG00000224367, ENSG00000224418, ENSG00000224467, ENSG00000224505, ENSG00000224579, ENSG00000224614, ENSG00000224616, ENSG00000224647, ENSG00000224671, ENSG00000224680, ENSG00000224786, ENSG00000224806,
ENSG00000224887, ENSG00000224897, ENSG00000224963, ENSG00000225138, ENSG00000225173, ENSG00000225205, ENSG00000225216, ENSG00000225264, ENSG00000225398, ENSG00000225407, ENSG00000225422, ENSG00000225446, ENSG00000225506, ENSG00000225511, ENSG00000225521, ENSG00000225675, ENSG00000225727, ENSG00000225742, ENSG00000225774, ENSG00000225806, ENSG00000225813, ENSG00000225850, ENSG00000225864, ENSG00000225880, ENSG00000225914,
ENSG00000225938, ENSG00000225969, ENSG00000225975, ENSG00000225978, ENSG00000225979, ENSG00000225981, ENSG00000226085, ENSG00000226200, ENSG00000226239, ENSG00000226355, ENSG00000226386, ENSG00000226419, ENSG00000226435, ENSG00000226819, ENSG00000226853, ENSG00000226856, ENSG00000226864, ENSG00000226912, ENSG00000226954, ENSG00000227036, ENSG00000227110, ENSG00000227141, ENSG00000227398, ENSG00000227438, ENSG00000227540,
ENSG00000227543, ENSG00000227589, ENSG00000227775, ENSG00000227790, ENSG00000227813, ENSG00000227838, ENSG00000227910, ENSG00000227946, ENSG00000228015, ENSG00000228043, ENSG00000228065, ENSG00000228144, ENSG00000228175, ENSG00000228201, ENSG00000228242, ENSG00000228265, ENSG00000228274, ENSG00000228288, ENSG00000228293, ENSG00000228322, ENSG00000228323, ENSG00000228327, ENSG00000228340, ENSG00000228350, ENSG00000228393,
ENSG00000228404, ENSG00000228432, ENSG00000228485, ENSG00000228512, ENSG00000228616, ENSG00000228624, ENSG00000228667, ENSG00000228801, ENSG00000228839, ENSG00000228953, ENSG00000229068, ENSG00000229291, ENSG00000229386, ENSG00000229388, ENSG00000229498, ENSG00000229539, ENSG00000229582, ENSG00000229715, ENSG00000229766, ENSG00000229931, ENSG00000229947, ENSG00000229970, ENSG00000230021, ENSG00000230084, ENSG00000230091,
ENSG00000230157, ENSG00000230185, ENSG00000230337, ENSG00000230415, ENSG00000230515, ENSG00000230555, ENSG00000230630, ENSG00000230641, ENSG00000230658, ENSG00000230690, ENSG00000230695, ENSG00000230731, ENSG00000230832, ENSG00000230866, ENSG00000230918, ENSG00000230955, ENSG00000230992, ENSG00000231154, ENSG00000231160, ENSG00000231170, ENSG00000231188, ENSG00000231294, ENSG00000231304, ENSG00000231424, ENSG00000231441,
ENSG00000231547, ENSG00000231566, ENSG00000231584, ENSG00000231711, ENSG00000231770, ENSG00000231808, ENSG00000231856, ENSG00000231991, ENSG00000232022, ENSG00000232098, ENSG00000232104, ENSG00000232202, ENSG00000232412, ENSG00000232480, ENSG00000232504, ENSG00000232725, ENSG00000232788, ENSG00000232789, ENSG00000232909, ENSG00000232912, ENSG00000233058, ENSG00000233108, ENSG00000233203, ENSG00000233225, ENSG00000233246,
ENSG00000233396, ENSG00000233483, ENSG00000233509, ENSG00000233639, ENSG00000233684, ENSG00000233797, ENSG00000233825, ENSG00000233891, ENSG00000233937, ENSG00000233975, ENSG00000234076, ENSG00000234177, ENSG00000234233, ENSG00000234261, ENSG00000234279, ENSG00000234323, ENSG00000234350, ENSG00000234494, ENSG00000234509, ENSG00000234535, ENSG00000234636, ENSG00000234680, ENSG00000234688, ENSG00000234690, ENSG00000234775,
ENSG00000235010, ENSG00000235013, ENSG00000235021, ENSG00000235042, ENSG00000235151, ENSG00000235159, ENSG00000235189, ENSG00000235214, ENSG00000235237, ENSG00000235280, ENSG00000235354, ENSG00000235501, ENSG00000235636, ENSG00000235790, ENSG00000235910, ENSG00000235944, ENSG00000236021, ENSG00000236153, ENSG00000236200, ENSG00000236269, ENSG00000236352, ENSG00000236519, ENSG00000236643, ENSG00000236677, ENSG00000236816,
ENSG00000237004, ENSG00000237021, ENSG00000237054, ENSG00000237092, ENSG00000237126, ENSG00000237193, ENSG00000237251, ENSG00000237298, ENSG00000237379, ENSG00000237436, ENSG00000237453, ENSG00000237499, ENSG00000237517, ENSG00000237557, ENSG00000237637, ENSG00000237753, ENSG00000237775, ENSG00000237786, ENSG00000237797, ENSG00000237854, ENSG00000237879, ENSG00000237945, ENSG00000237980, ENSG00000238045, ENSG00000238123,
ENSG00000238164, ENSG00000238165, ENSG00000238166, ENSG00000238221, ENSG00000238279, ENSG00000238290, ENSG00000239445, ENSG00000239500, ENSG00000239523, ENSG00000239569, ENSG00000239801, ENSG00000239881, ENSG00000239899, ENSG00000239911, ENSG00000239944, ENSG00000239969, ENSG00000240050, ENSG00000240063, ENSG00000240790, ENSG00000240875, ENSG00000241146, ENSG00000241456, ENSG00000241907, ENSG00000241990, ENSG00000242073,
ENSG00000242337, ENSG00000242759, ENSG00000243024, ENSG00000243479, ENSG00000243491, ENSG00000243501, ENSG00000243766, ENSG00000244036, ENSG00000244239, ENSG00000244300, ENSG00000244513, ENSG00000244541, ENSG00000244573, ENSG00000244619, ENSG00000244627, ENSG00000244879, ENSG00000245059, ENSG00000245281, ENSG00000245322, ENSG00000245330, ENSG00000245526, ENSG00000245552, ENSG00000245694, ENSG00000245750, ENSG00000245904,
ENSG00000245910, ENSG00000246095, ENSG00000246250, ENSG00000246263, ENSG00000246334, ENSG00000246560, ENSG00000246889, ENSG00000247199, ENSG00000247317, ENSG00000247324, ENSG00000247570, ENSG00000247699, ENSG00000247735, ENSG00000247844, ENSG00000248092, ENSG00000248101, ENSG00000248121, ENSG00000248161, ENSG00000248235, ENSG00000248503, ENSG00000248587, ENSG00000248668, ENSG00000248821, ENSG00000248861, ENSG00000248925,
ENSG00000248993, ENSG00000249085, ENSG00000249116, ENSG00000249141, ENSG00000249216, ENSG00000249240, ENSG00000249330, ENSG00000249494, ENSG00000249572, ENSG00000249599, ENSG00000249650, ENSG00000249673, ENSG00000249679, ENSG00000249738, ENSG00000249740, ENSG00000249898, ENSG00000250061, ENSG00000250222, ENSG00000250264, ENSG00000250299, ENSG00000250343, ENSG00000250344, ENSG00000250349, ENSG00000250385, ENSG00000250519,
ENSG00000250600, ENSG00000250622, ENSG00000250634, ENSG00000250644, ENSG00000250666, ENSG00000250762, ENSG00000250770, ENSG00000250938, ENSG00000251015, ENSG00000251131, ENSG00000251151, ENSG00000251161, ENSG00000251209, ENSG00000251301, ENSG00000251322, ENSG00000251357, ENSG00000251396, ENSG00000251445, ENSG00000251450, ENSG00000251461, ENSG00000251516, ENSG00000251537, ENSG00000251583, ENSG00000251604, ENSG00000252139,
ENSG00000252211, ENSG00000253133, ENSG00000253181, ENSG00000253320, ENSG00000253330, ENSG00000253390, ENSG00000253395, ENSG00000253445, ENSG00000253549, ENSG00000253552, ENSG00000253582, ENSG00000253603, ENSG00000253618, ENSG00000253633, ENSG00000253688, ENSG00000253695, ENSG00000253720, ENSG00000253852, ENSG00000253865, ENSG00000253882, ENSG00000253917, ENSG00000254010, ENSG00000254286, ENSG00000254333, ENSG00000254348,
ENSG00000254363, ENSG00000254554, ENSG00000254610, ENSG00000254635, ENSG00000254692, ENSG00000254732, ENSG00000254762, ENSG00000254779, ENSG00000254791, ENSG00000254854, ENSG00000254860, ENSG00000254893, ENSG00000254929, ENSG00000254973, ENSG00000255045, ENSG00000255054, ENSG00000255073, ENSG00000255104, ENSG00000255136, ENSG00000255139, ENSG00000255145, ENSG00000255198, ENSG00000255234, ENSG00000255236, ENSG00000255254,
ENSG00000255267, ENSG00000255292, ENSG00000255326, ENSG00000255330, ENSG00000255432, ENSG00000255439, ENSG00000255507, ENSG00000255508, ENSG00000255513, ENSG00000255517, ENSG00000255533, ENSG00000255568, ENSG00000255641, ENSG00000255663, ENSG00000255790, ENSG00000255835, ENSG00000255864, ENSG00000255872, ENSG00000255921, ENSG00000255966, ENSG00000255968, ENSG00000255992, ENSG00000256028, ENSG00000256030, ENSG00000256073,
ENSG00000256155, ENSG00000256164, ENSG00000256206, ENSG00000256377, ENSG00000256407, ENSG00000256500, ENSG00000256514, ENSG00000256566, ENSG00000256591, ENSG00000256594, ENSG00000256632, ENSG00000256646, ENSG00000256742, ENSG00000256825, ENSG00000256861, ENSG00000256950, ENSG00000256966, ENSG00000256982, ENSG00000257052, ENSG00000257126, ENSG00000257129, ENSG00000257135, ENSG00000257155, ENSG00000257252, ENSG00000257271,
ENSG00000257303, ENSG00000257319, ENSG00000257327, ENSG00000257379, ENSG00000257433, ENSG00000257489, ENSG00000257520, ENSG00000257545, ENSG00000257767, ENSG00000257800, ENSG00000257808, ENSG00000257830, ENSG00000257839, ENSG00000257921, ENSG00000258017, ENSG00000258101, ENSG00000258186, ENSG00000258230, ENSG00000258253, ENSG00000258285, ENSG00000258311, ENSG00000258325, ENSG00000258384, ENSG00000258404, ENSG00000258446,
ENSG00000258457, ENSG00000258529, ENSG00000258539, ENSG00000258568, ENSG00000258569, ENSG00000258633, ENSG00000258636, ENSG00000258653, ENSG00000258655, ENSG00000258658, ENSG00000258674, ENSG00000258677, ENSG00000258704, ENSG00000258728, ENSG00000258748, ENSG00000258754, ENSG00000258777, ENSG00000258790, ENSG00000258881, ENSG00000258924, ENSG00000258957, ENSG00000258982, ENSG00000258999, ENSG00000259053, ENSG00000259054,
ENSG00000259059, ENSG00000259060, ENSG00000259066, ENSG00000259115, ENSG00000259130, ENSG00000259132, ENSG00000259164, ENSG00000259171, ENSG00000259215, ENSG00000259251, ENSG00000259288, ENSG00000259316, ENSG00000259319, ENSG00000259347, ENSG00000259349, ENSG00000259354, ENSG00000259424, ENSG00000259467, ENSG00000259474, ENSG00000259475, ENSG00000259556, ENSG00000259564, ENSG00000259577, ENSG00000259580, ENSG00000259595,
ENSG00000259685, ENSG00000259687, ENSG00000259700, ENSG00000259738, ENSG00000259753, ENSG00000259784, ENSG00000259788, ENSG00000259826, ENSG00000259827, ENSG00000259843, ENSG00000259863, ENSG00000259943, ENSG00000259984, ENSG00000260000, ENSG00000260007, ENSG00000260018, ENSG00000260057, ENSG00000260081, ENSG00000260093, ENSG00000260101, ENSG00000260148, ENSG00000260156, ENSG00000260170, ENSG00000260173, ENSG00000260209,
ENSG00000260213, ENSG00000260219, ENSG00000260233, ENSG00000260249, ENSG00000260274, ENSG00000260281, ENSG00000260285, ENSG00000260338, ENSG00000260342, ENSG00000260352, ENSG00000260404, ENSG00000260411, ENSG00000260420, ENSG00000260430, ENSG00000260455, ENSG00000260475, ENSG00000260493, ENSG00000260498, ENSG00000260519, ENSG00000260526, ENSG00000260537, ENSG00000260565, ENSG00000260572, ENSG00000260584, ENSG00000260608,
ENSG00000260641, ENSG00000260657, ENSG00000260669, ENSG00000260702, ENSG00000260714, ENSG00000260729, ENSG00000260735, ENSG00000260742, ENSG00000260774, ENSG00000260778, ENSG00000260806, ENSG00000260851, ENSG00000260874, ENSG00000260910, ENSG00000260927, ENSG00000260992, ENSG00000261002, ENSG00000261029, ENSG00000261067, ENSG00000261071, ENSG00000261147, ENSG00000261202, ENSG00000261220, ENSG00000261242, ENSG00000261348,
ENSG00000261349, ENSG00000261420, ENSG00000261423, ENSG00000261424, ENSG00000261431, ENSG00000261459, ENSG00000261485, ENSG00000261487, ENSG00000261514, ENSG00000261553, ENSG00000261575, ENSG00000261595, ENSG00000261717, ENSG00000261832, ENSG00000261884, ENSG00000261886, ENSG00000262099, ENSG00000262294, ENSG00000262304, ENSG00000262481, ENSG00000262583, ENSG00000262633, ENSG00000262660, ENSG00000262691, ENSG00000262728,
ENSG00000262879, ENSG00000263020, ENSG00000263063, ENSG00000263146, ENSG00000263212, ENSG00000263307, ENSG00000263370, ENSG00000263620, ENSG00000263627, ENSG00000263809, ENSG00000263884, ENSG00000263917, ENSG00000263934, ENSG00000263963, ENSG00000264070, ENSG00000264187, ENSG00000264300, ENSG00000264488, ENSG00000264538, ENSG00000264589, ENSG00000264668, ENSG00000264772, ENSG00000264845, ENSG00000264920, ENSG00000265008,
ENSG00000265028, ENSG00000265118, ENSG00000265257, ENSG00000265428, ENSG00000265451, ENSG00000266036, ENSG00000266149, ENSG00000266202, ENSG00000266302, ENSG00000266527, ENSG00000266718, ENSG00000266824, ENSG00000266904, ENSG00000266929, ENSG00000266950, ENSG00000266955, ENSG00000266969, ENSG00000267001, ENSG00000267002, ENSG00000267036, ENSG00000267047, ENSG00000267059, ENSG00000267110, ENSG00000267120, ENSG00000267140,
ENSG00000267179, ENSG00000267228, ENSG00000267239, ENSG00000267278, ENSG00000267280, ENSG00000267282, ENSG00000267299, ENSG00000267314, ENSG00000267321, ENSG00000267322, ENSG00000267325, ENSG00000267332, ENSG00000267334, ENSG00000267340, ENSG00000267360, ENSG00000267375, ENSG00000267395, ENSG00000267416, ENSG00000267417, ENSG00000267422, ENSG00000267475, ENSG00000267477, ENSG00000267532, ENSG00000267581, ENSG00000267594,
ENSG00000267598, ENSG00000267676, ENSG00000267699, ENSG00000267737, ENSG00000267740, ENSG00000267751, ENSG00000267778, ENSG00000267858, ENSG00000267905, ENSG00000267980, ENSG00000267986, ENSG00000268061, ENSG00000268107, ENSG00000268133, ENSG00000268163, ENSG00000268173, ENSG00000268186, ENSG00000268230, ENSG00000268266, ENSG00000268364, ENSG00000268400, ENSG00000268643, ENSG00000268744, ENSG00000268784, ENSG00000268790,
ENSG00000268858, ENSG00000268870, ENSG00000268889, ENSG00000269026, ENSG00000269038, ENSG00000269054, ENSG00000269139, ENSG00000269303, ENSG00000269307, ENSG00000269388, ENSG00000269403, ENSG00000269514, ENSG00000269533, ENSG00000269590, ENSG00000269749, ENSG00000269755, ENSG00000269859, ENSG00000269921, ENSG00000269954, ENSG00000269961, ENSG00000270024, ENSG00000270136, ENSG00000270177, ENSG00000270316, ENSG00000270344,
ENSG00000270412, ENSG00000270419, ENSG00000270435, ENSG00000270504, ENSG00000270604, ENSG00000270607, ENSG00000270673, ENSG00000270761, ENSG00000270775, ENSG00000270876, ENSG00000270982, ENSG00000271002, ENSG00000271040, ENSG00000271048, ENSG00000271099, ENSG00000271119, ENSG00000271192, ENSG00000271335, ENSG00000271361, ENSG00000271380, ENSG00000271443, ENSG00000271474, ENSG00000271495, ENSG00000271538, ENSG00000271576,
ENSG00000271714, ENSG00000271741, ENSG00000271784, ENSG00000271853, ENSG00000271855, ENSG00000271888, ENSG00000271938, ENSG00000271949, ENSG00000271991, ENSG00000272057, ENSG00000272081, ENSG00000272086, ENSG00000272104, ENSG00000272139, ENSG00000272145, ENSG00000272146, ENSG00000272162, ENSG00000272172, ENSG00000272192, ENSG00000272195, ENSG00000272205, ENSG00000272259, ENSG00000272269, ENSG00000272273, ENSG00000272277,
ENSG00000272282, ENSG00000272297, ENSG00000272384, ENSG00000272410, ENSG00000272438, ENSG00000272459, ENSG00000272476, ENSG00000272523, ENSG00000272524, ENSG00000272525, ENSG00000272556, ENSG00000272562, ENSG00000272617, ENSG00000272647, ENSG00000272657, ENSG00000272662, ENSG00000272663, ENSG00000272677, ENSG00000272693, ENSG00000272710, ENSG00000272721, ENSG00000272741, ENSG00000272752, ENSG00000272762, ENSG00000272772,
ENSG00000272801, ENSG00000272822, ENSG00000272853, ENSG00000272869, ENSG00000272888, ENSG00000272894, ENSG00000272916, ENSG00000272921, ENSG00000272931, ENSG00000272933, ENSG00000272967, ENSG00000272969, ENSG00000272980, ENSG00000272994, ENSG00000273004, ENSG00000273015, ENSG00000273025, ENSG00000273049, ENSG00000273084, ENSG00000273106, ENSG00000273137, ENSG00000273154, ENSG00000273155, ENSG00000273179, ENSG00000273184,
ENSG00000273189, ENSG00000273217, ENSG00000273249, ENSG00000273269, ENSG00000273270, ENSG00000273297, ENSG00000273299, ENSG00000273345, ENSG00000273432, ENSG00000273433, ENSG00000273472, ENSG00000273512, ENSG00000273537, ENSG00000273571, ENSG00000273596, ENSG00000273654, ENSG00000273674, ENSG00000273734, ENSG00000273908, ENSG00000274259, ENSG00000274269, ENSG00000274322, ENSG00000274430, ENSG00000274562, ENSG00000274605,
ENSG00000274760, ENSG00000274798, ENSG00000274874, ENSG00000274922, ENSG00000275294, ENSG00000275386, ENSG00000275406, ENSG00000275437, ENSG00000275468, ENSG00000275559, ENSG00000275630, ENSG00000275645, ENSG00000275646, ENSG00000275674, ENSG00000276087, ENSG00000276089, ENSG00000276116, ENSG00000276302, ENSG00000276538, ENSG00000276609, ENSG00000276685, ENSG00000276718, ENSG00000276784, ENSG00000276805, ENSG00000276958,
ENSG00000276991, ENSG00000277072, ENSG00000277108, ENSG00000277119, ENSG00000277142, ENSG00000277324, ENSG00000277444, ENSG00000277460, ENSG00000277502, ENSG00000277511, ENSG00000277524, ENSG00000277542, ENSG00000277599, ENSG00000277602, ENSG00000277782, ENSG00000277830, ENSG00000277922, ENSG00000277986, ENSG00000278013, ENSG00000278026, ENSG00000278050, ENSG00000278077, ENSG00000278144, ENSG00000278200, ENSG00000278324,
ENSG00000278922, ENSG00000278934, ENSG00000278952, ENSG00000278966, ENSG00000278969, ENSG00000278982, ENSG00000279035, ENSG00000279048, ENSG00000279063, ENSG00000279066, ENSG00000279075, ENSG00000279114, ENSG00000279125, ENSG00000279140, ENSG00000279161, ENSG00000279212, ENSG00000279227, ENSG00000279257, ENSG00000279259, ENSG00000279283, ENSG00000279306, ENSG00000279329, ENSG00000279348, ENSG00000279369, ENSG00000279401
